Organism: Homo sapiens
Source: DSigDB
Evidence: ChEMBL activity

Targets (1):
- EHMT2 (euchromatic histone lysine methyltransferase 2): Potency 25118.9 nM

Compound: sulfapyridine
